Organism: Homo sapiens
Source: ChEA3 tissue library, osteoblast
Content: genes co-expressed with the factor in samples of this tissue

Co-expressed genes (299):
TBX5, OLFM4, F10, TCIM, FOXF1, RP11-78F17.3, EIF4BP2, MEIS1, FOXF2, SALL1, CFAP126, ISL2, PCDH8, CHRM2, MASP1, TWIST2, CTD-2545G14.7, SNX19P2, SOD3, SOCS1, S1PR3, SIM1, HLA-H, ACVRL1, TBX3,
ALDH1A1, COL7A1, AC018738.2, MAB21L1, SFRP1, LYPD3, DKK1, CPXM2, LINC02572, RP3-509I19.1, CLIC6, RIPOR3, HOXD12, PSG9, DAB1, RAB3D, IRAK3, OSR2, AC114755.3, PGM5P4, CRABP1, EPHB6, ZNF519P3, ADH1B, CNNM1,
BRINP2, ADCY3, ACKR4, OAF, SYPL2, ECE1, PRKG2, HOXC13, BHLHE22, RGL3, ADAM33, SHOX2, ADM, CEBPB, SHC3, PLEKHA6, APCDD1, RASL11A, RPL3P2, CLDN7, TERT, ISL1, CIMAP1B, OTULINL, TNFSF13B,
SAA2-SAA4, IRS2, CHRDL1, CD79B, CYP7B1, LMTK3, PTK2B, TTTY25P, ADH1A, FBLN2, ANO4, OR7E4P, SOD2, REXO1L2P, WNT2, PISD, PGM5, PRSS59P, GLRXP3, PRIMA1, NYNRIN, APOD, STRA6, MAGEC2, MYLKP1,
CTA-351J1.1, TLE1, RP11-589F5.4, PDZK1IP1, GPRC5B, IL15RA, GRK5, SLC10A6, SERPINH1P1, TNFAIP2, RASL11B, SERINC2, RP13-88F20.1, C3, HCG4P11, SECTM1, JAK3, RP11-111F16.2, FBLN1, GLDN, C1QTNF1, ADGRD1, EDNRB, GLUL, CEBPD,
GJD3, UNC93B2, HSD11B1, FAM167B, CYP19A1, TRANK1, EEF1A1P10, HOXD13, CHKB-CPT1B, ARID3A, SHOX, XXBAC-BPG246D15.9, CDC20P1, ZNF536, STAT5B, SLC39A8, RPL36A-HNRNPH2, IRX1, STOM, RARRES1, PCDH8P1, HOXC11, ATXN7L2, POM121L7P, CLU,
GPR153, DPT, SAA2, ROM1, BATF2, RP11-169K16.8, TNFSF12, RP11-15E1.6, OR7D4, CLDN23, PSG10P, MBL1P, SLC26A6, IRF2BPL, MARCHF10, SNCAIP, GRTP1, TYMP, SORBS1, C1R, ATP5F1EP2, RASL12, AGTRAP, RP11-461G12.2, MGAT1,
CD7, SIRPAP1, POU2AF3, IRX2-DT, CAPN3, CNN2P1, CSF1, HPSE2, LGALS9, ADRA1B, C1RL, RSPO4, RBMS1P1, KRT8P48, CSF3, GRAMD1A, ASTN1, OR13C2, TDRD10, CDC42EP4, RP1-4G17.5, EIF4A2P3, ATP6V0CP3, CTD-2576F9.1, AC069368.3,
ZNF703, PRR5, ADGRA2, SERPING1, XPC, GRIN2D, ALDH3B1, TBKBP1, CTD-2410N18.5, GPX1P2, LDB1, EHD3, YPEL4, CBX7, TBX2, CH17-478G19.2, S1PR2, STK24P1, RGCC, TNIP2, ZFP36, POM121L3P, TRABD2A, RP11-396M11.1, CAMK2N1,
NYAP1, PKD1L2, C22orf15, ZBTB16, POM121L9P, ZDHHC23, TRHDE, RPL39P5, CP, ELF3, KRT38, POM121L1P, OSBPL5, GRIA1, PSG3, BMP4, TCIRG1, CHST7, OBSL1, LLFOS-48D6.2, AC234582.2, LY75-CD302, IL4I1, PDK4, FYB1,
NAMPTP1, SUCLA2P1, CD1D, TNFSF14, SSTR1, PITX1, MAOA, PSG4, CRTC1, RP11-44N12.4, RP11-1035H13.3, CIDEB, KCNIP2, C1S, CFD, MBL3P, CPSF1, GGTLC2, TMT1A, HNRNPA1P69, PNPLA2, SHROOM3, MAP3K12, PIK3R1, CASP1,
OPRL1, NDN, MSMP, POR, TMEM140, CLUHP1, CTD-2230M5.3, DEFB129, KRTAP13-6P, MED15P4, NDUFA5P8, RP11-715L17.1, RPL7AP12, TIMM17BP1, TRIM51DP, METTL25B, EEPD1, HSPB3, TAPBP, KCNJ8, RBPMS, CLEC11A, ACBD4, HCG4P7

Transcription factor: TBX4 (T-box transcription factor 4)
